Organism: Homo sapiens
Source: Enrichr library BioPlex 2017
Set type: proteins that physically interact with the named protein or belong to its complex
Resource: http://bioplex.hms.harvard.edu/

Genes (39):
MED29, MED7, MED9, MED12L, MED25, POLR2A, MED10, MED16, MED15, MED6, MED4, POLR2D, POLL, MED24, MED21, MED30, MED18, CDK19, TCL1B, MED14, MED31, NR1I3, MED26, MED23, MED28,
MED22, MED17, MED13L, RPAP2, CDK8, MED8, MED11, MED27, MED19, BIRC5, MED20, MED12, CCNC, MED13

Set: MED1
